microRNA set: T cell mediated cytotoxicity directed against tumor cell target (GO:0002419)
Species: Homo sapiens
Database: miEAA, GO Annotations indirect mature

microRNAs (37):
hsa-miR-6810-5p, hsa-miR-6133, hsa-miR-6883-5p, hsa-miR-139-3p, hsa-miR-615-3p, hsa-miR-6130, hsa-miR-183-5p, hsa-miR-6854-5p, hsa-miR-6864-3p, hsa-miR-4534, hsa-miR-509-3p, hsa-miR-6129, hsa-miR-4524a-3p, hsa-miR-4670-3p, hsa-miR-2110, hsa-miR-152-3p, hsa-miR-3175, hsa-miR-6785-5p, hsa-miR-767-5p, hsa-miR-124-3p, hsa-miR-6127, hsa-miR-4510, hsa-miR-148b-3p, hsa-miR-6857-5p, hsa-miR-3672,
hsa-miR-1249-5p, hsa-miR-9-5p, hsa-miR-6825-5p, hsa-miR-8082, hsa-miR-4756-3p, hsa-miR-218-5p, hsa-miR-4728-5p, hsa-miR-149-3p, hsa-miR-8060, hsa-miR-148a-3p, hsa-miR-450a-2-3p, hsa-miR-6797-5p
